# Central Heterochromia

Organism: Homo sapiens
Source: Harmonizome dataset DisGeNET Gene-Phenotype Associations
Set type: phenotype
Association: gene-phenotype associations curated from genetic association studies
Measurement: genetic association by data aggregation from genome-wide association and other genetic association studies

Genes (7):
MAFB, PTEN, HERC2, CHN1, AKT1, PNPLA6, COL25A1

Link: https://www.disgenet.org/browser/0/1/0/C4021567
